Organism: Homo sapiens
Source: GTRD 20.06 (part 4 of 11)
Method: at least one ChIP-seq meta-cluster of the factor in the promoter, -1000 to +100 bp from the transcription start site

Bound genes, continued:
ENSG00000229593, ENSG00000229608, ENSG00000229612, ENSG00000229616, ENSG00000229647, ENSG00000229652, ENSG00000229658, ENSG00000229666, ENSG00000229694, ENSG00000229703, ENSG00000229715, ENSG00000229749, ENSG00000229751, ENSG00000229754, ENSG00000229759, ENSG00000229766, ENSG00000229782, ENSG00000229815, ENSG00000229816, ENSG00000229820, ENSG00000229840, ENSG00000229857, ENSG00000229858, ENSG00000229862, ENSG00000229931,
ENSG00000229938, ENSG00000229946, ENSG00000229947, ENSG00000229970, ENSG00000229988, ENSG00000230021, ENSG00000230039, ENSG00000230067, ENSG00000230068, ENSG00000230080, ENSG00000230084, ENSG00000230091, ENSG00000230097, ENSG00000230098, ENSG00000230118, ENSG00000230122, ENSG00000230137, ENSG00000230138, ENSG00000230140, ENSG00000230154, ENSG00000230157, ENSG00000230165, ENSG00000230185, ENSG00000230201, ENSG00000230212,
ENSG00000230258, ENSG00000230273, ENSG00000230289, ENSG00000230309, ENSG00000230310, ENSG00000230313, ENSG00000230323, ENSG00000230337, ENSG00000230339, ENSG00000230373, ENSG00000230385, ENSG00000230409, ENSG00000230415, ENSG00000230438, ENSG00000230444, ENSG00000230450, ENSG00000230457, ENSG00000230477, ENSG00000230485, ENSG00000230500, ENSG00000230515, ENSG00000230521, ENSG00000230525, ENSG00000230526, ENSG00000230530,
ENSG00000230535, ENSG00000230570, ENSG00000230607, ENSG00000230611, ENSG00000230626, ENSG00000230630, ENSG00000230641, ENSG00000230647, ENSG00000230658, ENSG00000230665, ENSG00000230695, ENSG00000230715, ENSG00000230718, ENSG00000230739, ENSG00000230769, ENSG00000230840, ENSG00000230866, ENSG00000230879, ENSG00000230882, ENSG00000230886, ENSG00000230910, ENSG00000230914, ENSG00000230929, ENSG00000230946, ENSG00000230955,
ENSG00000230993, ENSG00000230994, ENSG00000231027, ENSG00000231031, ENSG00000231034, ENSG00000231120, ENSG00000231138, ENSG00000231147, ENSG00000231154, ENSG00000231162, ENSG00000231167, ENSG00000231170, ENSG00000231188, ENSG00000231210, ENSG00000231231, ENSG00000231232, ENSG00000231234, ENSG00000231243, ENSG00000231245, ENSG00000231293, ENSG00000231294, ENSG00000231302, ENSG00000231304, ENSG00000231310, ENSG00000231345,
ENSG00000231346, ENSG00000231369, ENSG00000231395, ENSG00000231398, ENSG00000231404, ENSG00000231417, ENSG00000231424, ENSG00000231441, ENSG00000231467, ENSG00000231468, ENSG00000231503, ENSG00000231523, ENSG00000231525, ENSG00000231531, ENSG00000231544, ENSG00000231550, ENSG00000231566, ENSG00000231584, ENSG00000231588, ENSG00000231612, ENSG00000231622, ENSG00000231626, ENSG00000231643, ENSG00000231648, ENSG00000231654,
ENSG00000231655, ENSG00000231703, ENSG00000231711, ENSG00000231743, ENSG00000231747, ENSG00000231770, ENSG00000231793, ENSG00000231802, ENSG00000231827, ENSG00000231837, ENSG00000231840, ENSG00000231856, ENSG00000231881, ENSG00000231907, ENSG00000231909, ENSG00000231956, ENSG00000231976, ENSG00000231991, ENSG00000231996, ENSG00000232022, ENSG00000232044, ENSG00000232057, ENSG00000232063, ENSG00000232065, ENSG00000232080,
ENSG00000232090, ENSG00000232098, ENSG00000232104, ENSG00000232115, ENSG00000232117, ENSG00000232121, ENSG00000232135, ENSG00000232175, ENSG00000232187, ENSG00000232200, ENSG00000232203, ENSG00000232208, ENSG00000232230, ENSG00000232238, ENSG00000232240, ENSG00000232241, ENSG00000232265, ENSG00000232296, ENSG00000232298, ENSG00000232342, ENSG00000232352, ENSG00000232354, ENSG00000232368, ENSG00000232380, ENSG00000232389,
ENSG00000232445, ENSG00000232455, ENSG00000232480, ENSG00000232482, ENSG00000232486, ENSG00000232489, ENSG00000232491, ENSG00000232504, ENSG00000232546, ENSG00000232553, ENSG00000232554, ENSG00000232600, ENSG00000232603, ENSG00000232622, ENSG00000232633, ENSG00000232663, ENSG00000232699, ENSG00000232706, ENSG00000232722, ENSG00000232725, ENSG00000232739, ENSG00000232750, ENSG00000232756, ENSG00000232757, ENSG00000232765,
ENSG00000232807, ENSG00000232815, ENSG00000232834, ENSG00000232848, ENSG00000232855, ENSG00000232879, ENSG00000232896, ENSG00000232909, ENSG00000232915, ENSG00000232925, ENSG00000232979, ENSG00000232989, ENSG00000232994, ENSG00000233008, ENSG00000233020, ENSG00000233021, ENSG00000233025, ENSG00000233028, ENSG00000233044, ENSG00000233045, ENSG00000233055, ENSG00000233058, ENSG00000233070, ENSG00000233098, ENSG00000233099,
ENSG00000233111, ENSG00000233117, ENSG00000233118, ENSG00000233124, ENSG00000233143, ENSG00000233183, ENSG00000233203, ENSG00000233225, ENSG00000233235, ENSG00000233246, ENSG00000233247, ENSG00000233255, ENSG00000233264, ENSG00000233270, ENSG00000233292, ENSG00000233304, ENSG00000233313, ENSG00000233333, ENSG00000233347, ENSG00000233352, ENSG00000233381, ENSG00000233396, ENSG00000233437, ENSG00000233464, ENSG00000233483,
ENSG00000233487, ENSG00000233509, ENSG00000233529, ENSG00000233547, ENSG00000233565, ENSG00000233588, ENSG00000233590, ENSG00000233656, ENSG00000233664, ENSG00000233665, ENSG00000233672, ENSG00000233695, ENSG00000233708, ENSG00000233711, ENSG00000233716, ENSG00000233723, ENSG00000233730, ENSG00000233751, ENSG00000233766, ENSG00000233792, ENSG00000233797, ENSG00000233806, ENSG00000233820, ENSG00000233825, ENSG00000233830,
ENSG00000233836, ENSG00000233858, ENSG00000233868, ENSG00000233871, ENSG00000233885, ENSG00000233915, ENSG00000233918, ENSG00000233933, ENSG00000233937, ENSG00000233943, ENSG00000233966, ENSG00000233974, ENSG00000233979, ENSG00000234025, ENSG00000234026, ENSG00000234043, ENSG00000234076, ENSG00000234136, ENSG00000234147, ENSG00000234168, ENSG00000234174, ENSG00000234189, ENSG00000234193, ENSG00000234233, ENSG00000234267,
ENSG00000234279, ENSG00000234281, ENSG00000234283, ENSG00000234315, ENSG00000234323, ENSG00000234336, ENSG00000234350, ENSG00000234353, ENSG00000234379, ENSG00000234382, ENSG00000234388, ENSG00000234397, ENSG00000234402, ENSG00000234406, ENSG00000234421, ENSG00000234457, ENSG00000234494, ENSG00000234509, ENSG00000234515, ENSG00000234518, ENSG00000234521, ENSG00000234534, ENSG00000234535, ENSG00000234558, ENSG00000234569,
ENSG00000234570, ENSG00000234604, ENSG00000234607, ENSG00000234620, ENSG00000234629, ENSG00000234636, ENSG00000234645, ENSG00000234647, ENSG00000234663, ENSG00000234678, ENSG00000234680, ENSG00000234685, ENSG00000234688, ENSG00000234689, ENSG00000234690, ENSG00000234695, ENSG00000234699, ENSG00000234721, ENSG00000234724, ENSG00000234758, ENSG00000234775, ENSG00000234784, ENSG00000234811, ENSG00000234819, ENSG00000234886,
ENSG00000234894, ENSG00000234896, ENSG00000234928, ENSG00000234961, ENSG00000234964, ENSG00000234967, ENSG00000234983, ENSG00000234999, ENSG00000235010, ENSG00000235015, ENSG00000235020, ENSG00000235036, ENSG00000235042, ENSG00000235044, ENSG00000235051, ENSG00000235058, ENSG00000235082, ENSG00000235084, ENSG00000235102, ENSG00000235108, ENSG00000235113, ENSG00000235120, ENSG00000235121, ENSG00000235151, ENSG00000235159,
ENSG00000235214, ENSG00000235237, ENSG00000235240, ENSG00000235280, ENSG00000235289, ENSG00000235290, ENSG00000235316, ENSG00000235338, ENSG00000235349, ENSG00000235351, ENSG00000235354, ENSG00000235361, ENSG00000235371, ENSG00000235410, ENSG00000235415, ENSG00000235438, ENSG00000235494, ENSG00000235497, ENSG00000235501, ENSG00000235513, ENSG00000235522, ENSG00000235546, ENSG00000235549, ENSG00000235563, ENSG00000235594,
ENSG00000235595, ENSG00000235609, ENSG00000235636, ENSG00000235645, ENSG00000235656, ENSG00000235663, ENSG00000235672, ENSG00000235674, ENSG00000235685, ENSG00000235701, ENSG00000235720, ENSG00000235763, ENSG00000235785, ENSG00000235790, ENSG00000235822, ENSG00000235833, ENSG00000235848, ENSG00000235910, ENSG00000235911, ENSG00000235924, ENSG00000235943, ENSG00000235944, ENSG00000235994, ENSG00000236008, ENSG00000236017,
ENSG00000236021, ENSG00000236056, ENSG00000236080, ENSG00000236107, ENSG00000236152, ENSG00000236153, ENSG00000236156, ENSG00000236165, ENSG00000236200, ENSG00000236217, ENSG00000236255, ENSG00000236261, ENSG00000236269, ENSG00000236281, ENSG00000236292, ENSG00000236318, ENSG00000236323, ENSG00000236333, ENSG00000236347, ENSG00000236394, ENSG00000236405, ENSG00000236408, ENSG00000236409, ENSG00000236420, ENSG00000236445,
ENSG00000236456, ENSG00000236459, ENSG00000236477, ENSG00000236478, ENSG00000236491, ENSG00000236493, ENSG00000236514, ENSG00000236519, ENSG00000236533, ENSG00000236535, ENSG00000236539, ENSG00000236540, ENSG00000236555, ENSG00000236580, ENSG00000236591, ENSG00000236603, ENSG00000236617, ENSG00000236643, ENSG00000236648, ENSG00000236658, ENSG00000236677, ENSG00000236690, ENSG00000236698, ENSG00000236710, ENSG00000236717,
ENSG00000236751, ENSG00000236790, ENSG00000236807, ENSG00000236816, ENSG00000236818, ENSG00000236822, ENSG00000236862, ENSG00000236869, ENSG00000236876, ENSG00000236894, ENSG00000236908, ENSG00000236911, ENSG00000236928, ENSG00000236957, ENSG00000236963, ENSG00000237004, ENSG00000237021, ENSG00000237042, ENSG00000237054, ENSG00000237073, ENSG00000237074, ENSG00000237077, ENSG00000237092, ENSG00000237094, ENSG00000237126,
ENSG00000237130, ENSG00000237137, ENSG00000237154, ENSG00000237193, ENSG00000237194, ENSG00000237217, ENSG00000237236, ENSG00000237249, ENSG00000237264, ENSG00000237268, ENSG00000237276, ENSG00000237279, ENSG00000237298, ENSG00000237301, ENSG00000237329, ENSG00000237336, ENSG00000237347, ENSG00000237352, ENSG00000237426, ENSG00000237436, ENSG00000237438, ENSG00000237451, ENSG00000237458, ENSG00000237499, ENSG00000237517,
ENSG00000237550, ENSG00000237555, ENSG00000237557, ENSG00000237586, ENSG00000237590, ENSG00000237601, ENSG00000237609, ENSG00000237631, ENSG00000237637, ENSG00000237646, ENSG00000237662, ENSG00000237669, ENSG00000237687, ENSG00000237705, ENSG00000237716, ENSG00000237719, ENSG00000237753, ENSG00000237775, ENSG00000237782, ENSG00000237797, ENSG00000237831, ENSG00000237836, ENSG00000237854, ENSG00000237861, ENSG00000237863,
ENSG00000237864, ENSG00000237868, ENSG00000237879, ENSG00000237885, ENSG00000237888, ENSG00000237892, ENSG00000237897, ENSG00000237938, ENSG00000237945, ENSG00000237951, ENSG00000237953, ENSG00000237978, ENSG00000237979, ENSG00000237980, ENSG00000237987, ENSG00000238022, ENSG00000238038, ENSG00000238041, ENSG00000238045, ENSG00000238058, ENSG00000238076, ENSG00000238077, ENSG00000238108, ENSG00000238123, ENSG00000238132,
ENSG00000238139, ENSG00000238141, ENSG00000238151, ENSG00000238153, ENSG00000238164, ENSG00000238165, ENSG00000238166, ENSG00000238173, ENSG00000238221, ENSG00000238225, ENSG00000238231, ENSG00000238266, ENSG00000238268, ENSG00000238279, ENSG00000238287, ENSG00000238290, ENSG00000238324, ENSG00000238755, ENSG00000239112, ENSG00000239218, ENSG00000239323, ENSG00000239332, ENSG00000239405, ENSG00000239445, ENSG00000239453,
ENSG00000239455, ENSG00000239523, ENSG00000239556, ENSG00000239569, ENSG00000239602, ENSG00000239706, ENSG00000239804, ENSG00000239809, ENSG00000239828, ENSG00000239831, ENSG00000239881, ENSG00000239911, ENSG00000239912, ENSG00000239926, ENSG00000239969, ENSG00000239978, ENSG00000239985, ENSG00000240006, ENSG00000240036, ENSG00000240048, ENSG00000240050, ENSG00000240063, ENSG00000240108, ENSG00000240132, ENSG00000240156,
ENSG00000240163, ENSG00000240216, ENSG00000240328, ENSG00000240338, ENSG00000240427, ENSG00000240429, ENSG00000240471, ENSG00000240489, ENSG00000240524, ENSG00000240652, ENSG00000240673, ENSG00000240755, ENSG00000240759, ENSG00000240790, ENSG00000240875, ENSG00000241035, ENSG00000241069, ENSG00000241103, ENSG00000241112, ENSG00000241143, ENSG00000241211, ENSG00000241257, ENSG00000241305, ENSG00000241318, ENSG00000241350,
ENSG00000241362, ENSG00000241464, ENSG00000241532, ENSG00000241539, ENSG00000241572, ENSG00000241621, ENSG00000241622, ENSG00000241641, ENSG00000241656, ENSG00000241661, ENSG00000241673, ENSG00000241690, ENSG00000241767, ENSG00000241825, ENSG00000241859, ENSG00000241889, ENSG00000241907, ENSG00000241985, ENSG00000241990, ENSG00000242062, ENSG00000242073, ENSG00000242097, ENSG00000242136, ENSG00000242142, ENSG00000242147,
ENSG00000242152, ENSG00000242162, ENSG00000242242, ENSG00000242244, ENSG00000242267, ENSG00000242308, ENSG00000242387, ENSG00000242440, ENSG00000242444, ENSG00000242527, ENSG00000242531, ENSG00000242573, ENSG00000242602, ENSG00000242686, ENSG00000242687, ENSG00000242759, ENSG00000242770, ENSG00000242771, ENSG00000242797, ENSG00000242816, ENSG00000242908, ENSG00000242915, ENSG00000242953, ENSG00000242960, ENSG00000242990,
ENSG00000242992, ENSG00000243022, ENSG00000243024, ENSG00000243038, ENSG00000243167, ENSG00000243193, ENSG00000243243, ENSG00000243280, ENSG00000243347, ENSG00000243349, ENSG00000243402, ENSG00000243403, ENSG00000243404, ENSG00000243479, ENSG00000243491, ENSG00000243498, ENSG00000243501, ENSG00000243538, ENSG00000243696, ENSG00000243766, ENSG00000243781, ENSG00000243802, ENSG00000243915, ENSG00000243930, ENSG00000243993,
ENSG00000243995, ENSG00000244009, ENSG00000244036, ENSG00000244039, ENSG00000244061, ENSG00000244086, ENSG00000244144, ENSG00000244153, ENSG00000244159, ENSG00000244167, ENSG00000244196, ENSG00000244239, ENSG00000244286, ENSG00000244300, ENSG00000244310, ENSG00000244346, ENSG00000244358, ENSG00000244513, ENSG00000244541, ENSG00000244560, ENSG00000244561, ENSG00000244571, ENSG00000244573, ENSG00000244619, ENSG00000244627,
ENSG00000244642, ENSG00000244649, ENSG00000244652, ENSG00000244668, ENSG00000244717, ENSG00000244879, ENSG00000245059, ENSG00000245156, ENSG00000245281, ENSG00000245322, ENSG00000245468, ENSG00000245526, ENSG00000245552, ENSG00000245694, ENSG00000245750, ENSG00000245768, ENSG00000245904, ENSG00000245910, ENSG00000245958, ENSG00000246095, ENSG00000246100, ENSG00000246250, ENSG00000246263, ENSG00000246283, ENSG00000246316,
ENSG00000246323, ENSG00000246334, ENSG00000246448, ENSG00000246451, ENSG00000246560, ENSG00000246575, ENSG00000246596, ENSG00000246877, ENSG00000246889, ENSG00000246898, ENSG00000246982, ENSG00000247199, ENSG00000247311, ENSG00000247317, ENSG00000247324, ENSG00000247381, ENSG00000247570, ENSG00000247699, ENSG00000247735, ENSG00000247844, ENSG00000247903, ENSG00000248015, ENSG00000248092, ENSG00000248101, ENSG00000248118,
ENSG00000248121, ENSG00000248208, ENSG00000248215, ENSG00000248227, ENSG00000248231, ENSG00000248235, ENSG00000248275, ENSG00000248278, ENSG00000248288, ENSG00000248334, ENSG00000248336, ENSG00000248406, ENSG00000248409, ENSG00000248459, ENSG00000248493, ENSG00000248503, ENSG00000248517, ENSG00000248532, ENSG00000248554, ENSG00000248574, ENSG00000248587, ENSG00000248621, ENSG00000248668, ENSG00000248676, ENSG00000248682,
ENSG00000248692, ENSG00000248696, ENSG00000248725, ENSG00000248727, ENSG00000248740, ENSG00000248764, ENSG00000248767, ENSG00000248780, ENSG00000248821, ENSG00000248830, ENSG00000248840, ENSG00000248846, ENSG00000248861, ENSG00000248867, ENSG00000248884, ENSG00000248903, ENSG00000248909, ENSG00000248916, ENSG00000248925, ENSG00000248942, ENSG00000248949, ENSG00000248955, ENSG00000248966, ENSG00000248977, ENSG00000248986,
ENSG00000248993, ENSG00000248996, ENSG00000248999, ENSG00000249002, ENSG00000249020, ENSG00000249031, ENSG00000249069, ENSG00000249071, ENSG00000249079, ENSG00000249081, ENSG00000249085, ENSG00000249105, ENSG00000249116, ENSG00000249129, ENSG00000249141, ENSG00000249149, ENSG00000249189, ENSG00000249212, ENSG00000249216, ENSG00000249240, ENSG00000249249, ENSG00000249255, ENSG00000249266, ENSG00000249287, ENSG00000249293,
ENSG00000249301, ENSG00000249302, ENSG00000249307, ENSG00000249312, ENSG00000249319, ENSG00000249332, ENSG00000249345, ENSG00000249347, ENSG00000249365, ENSG00000249378, ENSG00000249406, ENSG00000249421, ENSG00000249427, ENSG00000249489, ENSG00000249494, ENSG00000249514, ENSG00000249540, ENSG00000249572, ENSG00000249590, ENSG00000249599, ENSG00000249601, ENSG00000249617, ENSG00000249649, ENSG00000249650, ENSG00000249661,
ENSG00000249669, ENSG00000249673, ENSG00000249679, ENSG00000249738, ENSG00000249740, ENSG00000249741, ENSG00000249743, ENSG00000249755, ENSG00000249768, ENSG00000249786, ENSG00000249819, ENSG00000249843, ENSG00000249846, ENSG00000249852, ENSG00000249876, ENSG00000249898, ENSG00000249916, ENSG00000249942, ENSG00000249955, ENSG00000249967, ENSG00000249973, ENSG00000249986, ENSG00000249996, ENSG00000250039, ENSG00000250045,
ENSG00000250049, ENSG00000250061, ENSG00000250068, ENSG00000250091, ENSG00000250106, ENSG00000250129, ENSG00000250159, ENSG00000250191, ENSG00000250222, ENSG00000250238, ENSG00000250244, ENSG00000250247, ENSG00000250256, ENSG00000250264, ENSG00000250271, ENSG00000250272, ENSG00000250282, ENSG00000250293, ENSG00000250299, ENSG00000250309, ENSG00000250316, ENSG00000250322, ENSG00000250329, ENSG00000250330, ENSG00000250331,
ENSG00000250332, ENSG00000250339, ENSG00000250343, ENSG00000250344, ENSG00000250349, ENSG00000250359, ENSG00000250362, ENSG00000250377, ENSG00000250384, ENSG00000250391, ENSG00000250400, ENSG00000250409, ENSG00000250417, ENSG00000250432, ENSG00000250448, ENSG00000250458, ENSG00000250461, ENSG00000250500, ENSG00000250507, ENSG00000250508, ENSG00000250519, ENSG00000250564, ENSG00000250573, ENSG00000250576, ENSG00000250600,
ENSG00000250602, ENSG00000250613, ENSG00000250622, ENSG00000250634, ENSG00000250644, ENSG00000250645, ENSG00000250651, ENSG00000250658, ENSG00000250666, ENSG00000250678, ENSG00000250692, ENSG00000250705, ENSG00000250752, ENSG00000250760, ENSG00000250762, ENSG00000250770, ENSG00000250771, ENSG00000250815, ENSG00000250850, ENSG00000250900, ENSG00000250906, ENSG00000250910, ENSG00000250923, ENSG00000250929, ENSG00000250938,
ENSG00000250939, ENSG00000250956, ENSG00000250971, ENSG00000250973, ENSG00000250986, ENSG00000251003, ENSG00000251015, ENSG00000251026, ENSG00000251112, ENSG00000251123, ENSG00000251131, ENSG00000251151, ENSG00000251161, ENSG00000251184, ENSG00000251186, ENSG00000251188, ENSG00000251196, ENSG00000251209, ENSG00000251235, ENSG00000251249, ENSG00000251284, ENSG00000251285, ENSG00000251296, ENSG00000251298, ENSG00000251301,
ENSG00000251322, ENSG00000251360, ENSG00000251366, ENSG00000251396, ENSG00000251405, ENSG00000251440, ENSG00000251445, ENSG00000251450, ENSG00000251461, ENSG00000251464, ENSG00000251467, ENSG00000251484, ENSG00000251485, ENSG00000251508, ENSG00000251513, ENSG00000251529, ENSG00000251535, ENSG00000251537, ENSG00000251569, ENSG00000251583, ENSG00000251591, ENSG00000251604, ENSG00000251648, ENSG00000251670, ENSG00000251675,
ENSG00000251680, ENSG00000251682, ENSG00000251735, ENSG00000251999, ENSG00000252045, ENSG00000252096, ENSG00000252139, ENSG00000252190, ENSG00000252211, ENSG00000252284, ENSG00000252296, ENSG00000252408, ENSG00000252473, ENSG00000252580, ENSG00000252804, ENSG00000253047, ENSG00000253067, ENSG00000253072, ENSG00000253114, ENSG00000253120, ENSG00000253125, ENSG00000253126, ENSG00000253133, ENSG00000253135, ENSG00000253173,
ENSG00000253186, ENSG00000253196, ENSG00000253224, ENSG00000253227, ENSG00000253232, ENSG00000253234, ENSG00000253242, ENSG00000253257, ENSG00000253258, ENSG00000253266, ENSG00000253290, ENSG00000253299, ENSG00000253312, ENSG00000253320, ENSG00000253329, ENSG00000253330, ENSG00000253348, ENSG00000253374, ENSG00000253377, ENSG00000253379, ENSG00000253382, ENSG00000253383, ENSG00000253390, ENSG00000253395, ENSG00000253410,
ENSG00000253421, ENSG00000253428, ENSG00000253445, ENSG00000253454, ENSG00000253455, ENSG00000253477, ENSG00000253480, ENSG00000253483, ENSG00000253535, ENSG00000253536, ENSG00000253543, ENSG00000253549, ENSG00000253552, ENSG00000253553, ENSG00000253563, ENSG00000253582, ENSG00000253603, ENSG00000253606, ENSG00000253615, ENSG00000253617, ENSG00000253618, ENSG00000253630, ENSG00000253633, ENSG00000253639, ENSG00000253653,
ENSG00000253666, ENSG00000253669, ENSG00000253683, ENSG00000253688, ENSG00000253691, ENSG00000253695, ENSG00000253698, ENSG00000253702, ENSG00000253720, ENSG00000253760, ENSG00000253772, ENSG00000253784, ENSG00000253798, ENSG00000253799, ENSG00000253819, ENSG00000253841, ENSG00000253852, ENSG00000253858, ENSG00000253879, ENSG00000253884, ENSG00000253897, ENSG00000253907, ENSG00000253917, ENSG00000253929, ENSG00000253940,
ENSG00000253954, ENSG00000253966, ENSG00000253981, ENSG00000253997, ENSG00000254010, ENSG00000254013, ENSG00000254027, ENSG00000254064, ENSG00000254067, ENSG00000254100, ENSG00000254103, ENSG00000254104, ENSG00000254106, ENSG00000254114, ENSG00000254120, ENSG00000254140, ENSG00000254170, ENSG00000254181, ENSG00000254190, ENSG00000254197, ENSG00000254271, ENSG00000254275, ENSG00000254286, ENSG00000254294, ENSG00000254310,
ENSG00000254314, ENSG00000254320, ENSG00000254331, ENSG00000254333, ENSG00000254348, ENSG00000254388, ENSG00000254453, ENSG00000254454, ENSG00000254455, ENSG00000254479, ENSG00000254481, ENSG00000254483, ENSG00000254496, ENSG00000254497, ENSG00000254502, ENSG00000254518, ENSG00000254527, ENSG00000254536, ENSG00000254552, ENSG00000254553, ENSG00000254554, ENSG00000254607, ENSG00000254610, ENSG00000254616, ENSG00000254633,
ENSG00000254635, ENSG00000254670, ENSG00000254678, ENSG00000254692, ENSG00000254706, ENSG00000254708, ENSG00000254712, ENSG00000254719, ENSG00000254722, ENSG00000254727, ENSG00000254732, ENSG00000254733, ENSG00000254735, ENSG00000254762, ENSG00000254771, ENSG00000254774, ENSG00000254779, ENSG00000254791, ENSG00000254799, ENSG00000254811, ENSG00000254812, ENSG00000254829, ENSG00000254842, ENSG00000254854, ENSG00000254860,
ENSG00000254884, ENSG00000254892, ENSG00000254929, ENSG00000254957, ENSG00000254966, ENSG00000254973, ENSG00000254974, ENSG00000254979, ENSG00000254987, ENSG00000254988, ENSG00000255000, ENSG00000255007, ENSG00000255045, ENSG00000255050, ENSG00000255054, ENSG00000255057, ENSG00000255073, ENSG00000255074, ENSG00000255085, ENSG00000255091, ENSG00000255093, ENSG00000255104, ENSG00000255109, ENSG00000255121, ENSG00000255128,
ENSG00000255136, ENSG00000255139, ENSG00000255144, ENSG00000255145, ENSG00000255159, ENSG00000255166, ENSG00000255169, ENSG00000255182, ENSG00000255193, ENSG00000255198, ENSG00000255204, ENSG00000255221, ENSG00000255234, ENSG00000255236, ENSG00000255254, ENSG00000255270, ENSG00000255292, ENSG00000255293, ENSG00000255308, ENSG00000255313, ENSG00000255326, ENSG00000255327, ENSG00000255339, ENSG00000255354, ENSG00000255377,
ENSG00000255400, ENSG00000255409, ENSG00000255439, ENSG00000255441, ENSG00000255443, ENSG00000255463, ENSG00000255465, ENSG00000255507, ENSG00000255508, ENSG00000255513, ENSG00000255515, ENSG00000255517, ENSG00000255518, ENSG00000255533, ENSG00000255552, ENSG00000255568, ENSG00000255581, ENSG00000255585, ENSG00000255595, ENSG00000255606, ENSG00000255639, ENSG00000255642, ENSG00000255663, ENSG00000255666, ENSG00000255669,
ENSG00000255679, ENSG00000255700, ENSG00000255703, ENSG00000255704, ENSG00000255723, ENSG00000255730, ENSG00000255780, ENSG00000255790, ENSG00000255823, ENSG00000255835, ENSG00000255864, ENSG00000255872, ENSG00000255909, ENSG00000255916, ENSG00000255921, ENSG00000255933, ENSG00000255949, ENSG00000255958, ENSG00000255965, ENSG00000255966, ENSG00000255967, ENSG00000255968, ENSG00000255983, ENSG00000255992, ENSG00000256004,
ENSG00000256007, ENSG00000256028, ENSG00000256030, ENSG00000256035, ENSG00000256073, ENSG00000256077, ENSG00000256083, ENSG00000256098, ENSG00000256100, ENSG00000256151, ENSG00000256155, ENSG00000256196, ENSG00000256206, ENSG00000256237, ENSG00000256248, ENSG00000256276, ENSG00000256282, ENSG00000256343, ENSG00000256346, ENSG00000256372, ENSG00000256377, ENSG00000256407, ENSG00000256417, ENSG00000256500, ENSG00000256514,
ENSG00000256540, ENSG00000256552, ENSG00000256566, ENSG00000256591, ENSG00000256594, ENSG00000256627, ENSG00000256632, ENSG00000256633, ENSG00000256646, ENSG00000256661, ENSG00000256672, ENSG00000256678, ENSG00000256717, ENSG00000256720, ENSG00000256721, ENSG00000256725, ENSG00000256742, ENSG00000256745, ENSG00000256769, ENSG00000256779, ENSG00000256803, ENSG00000256804, ENSG00000256825, ENSG00000256827, ENSG00000256852,
ENSG00000256861, ENSG00000256879, ENSG00000256902, ENSG00000256925, ENSG00000256943, ENSG00000256950, ENSG00000256951, ENSG00000256963, ENSG00000256966, ENSG00000256968, ENSG00000256982, ENSG00000257021, ENSG00000257037, ENSG00000257052, ENSG00000257060, ENSG00000257062, ENSG00000257065, ENSG00000257094, ENSG00000257097, ENSG00000257129, ENSG00000257135, ENSG00000257137, ENSG00000257155, ENSG00000257169, ENSG00000257221,
ENSG00000257252, ENSG00000257303, ENSG00000257319, ENSG00000257327, ENSG00000257341, ENSG00000257345, ENSG00000257359, ENSG00000257364, ENSG00000257376, ENSG00000257379, ENSG00000257384, ENSG00000257389, ENSG00000257405, ENSG00000257433, ENSG00000257444, ENSG00000257477, ENSG00000257488, ENSG00000257489, ENSG00000257497, ENSG00000257507, ENSG00000257513, ENSG00000257531, ENSG00000257545, ENSG00000257582, ENSG00000257599,
ENSG00000257604, ENSG00000257622, ENSG00000257649, ENSG00000257657, ENSG00000257674, ENSG00000257680, ENSG00000257718, ENSG00000257730, ENSG00000257767, ENSG00000257800, ENSG00000257820, ENSG00000257830, ENSG00000257839, ENSG00000257848, ENSG00000257865, ENSG00000257878, ENSG00000257905, ENSG00000257915, ENSG00000257921, ENSG00000257924, ENSG00000257935, ENSG00000257953, ENSG00000257954, ENSG00000257966, ENSG00000257985,
ENSG00000258017, ENSG00000258018, ENSG00000258048, ENSG00000258072, ENSG00000258077, ENSG00000258082, ENSG00000258086, ENSG00000258101, ENSG00000258114, ENSG00000258125, ENSG00000258154, ENSG00000258186, ENSG00000258197, ENSG00000258253, ENSG00000258256, ENSG00000258285, ENSG00000258300, ENSG00000258304, ENSG00000258311, ENSG00000258325, ENSG00000258376, ENSG00000258384, ENSG00000258399, ENSG00000258402, ENSG00000258404,
ENSG00000258425, ENSG00000258446, ENSG00000258457, ENSG00000258461, ENSG00000258465, ENSG00000258469, ENSG00000258491, ENSG00000258503, ENSG00000258507, ENSG00000258529, ENSG00000258531, ENSG00000258539, ENSG00000258552, ENSG00000258568, ENSG00000258569, ENSG00000258592, ENSG00000258595, ENSG00000258599, ENSG00000258611, ENSG00000258615, ENSG00000258620, ENSG00000258623, ENSG00000258626, ENSG00000258633, ENSG00000258653,
ENSG00000258655, ENSG00000258658, ENSG00000258665, ENSG00000258666, ENSG00000258675, ENSG00000258677, ENSG00000258679, ENSG00000258689, ENSG00000258691, ENSG00000258692, ENSG00000258694, ENSG00000258704, ENSG00000258748, ENSG00000258754, ENSG00000258759, ENSG00000258773, ENSG00000258790, ENSG00000258793, ENSG00000258802, ENSG00000258805, ENSG00000258813, ENSG00000258814, ENSG00000258829, ENSG00000258846, ENSG00000258851,
ENSG00000258863, ENSG00000258870, ENSG00000258881, ENSG00000258886, ENSG00000258887, ENSG00000258892, ENSG00000258917, ENSG00000258924, ENSG00000258955, ENSG00000258957, ENSG00000258959, ENSG00000258964, ENSG00000258967, ENSG00000258982, ENSG00000258989, ENSG00000258993, ENSG00000258996, ENSG00000258999, ENSG00000259003, ENSG00000259010, ENSG00000259020, ENSG00000259021, ENSG00000259023, ENSG00000259031, ENSG00000259050

Factor: TP63 (tumor protein p63)
